GO term: acyloxyacyl hydrolase activity
Species: Bos taurus
Database: Gene Ontology annotations
Description: Catalysis of the reaction: 3-(acyloxy)acyl group of bacterial toxin = 3-hydroxyacyl group of bacterial toxin + a fatty acid.
Identifier: GO:0050528
Parent terms: is a carboxylic ester hydrolase activity
Aspect: molecular function
Evidence codes: IEA electronic annotation

Genes annotated directly (1):
- AOAH (acyloxyacyl hydrolase): enables, IEA
